# intestinal cholesterol absorption

Organism: Homo sapiens
Source: Harmonizome dataset GO Biological Process Annotations 2015
Set type: biological process

Uptake of cholesterol into the blood by absorption from the small intestine. (Gene Ontology, GO_0030299)

Genes (7):
ABCG5 ABCG8 AKR1C1 LDLR NPC1L1 PNLIP SOAT2

Link: http://amigo.geneontology.org/amigo/term/GO:0030299
